cellular response to retinoic acid
Homo sapiens, Harmonizome dataset GO Biological Process Annotations 2023

Any process that results in a change in state or activity of a cell (in terms of movement, secretion, enzyme production, gene expression, etc.) as a result of a retinoic acid stimulus. (Gene Ontology, GO_0071300)

Link: http://amigo.geneontology.org/amigo/term/GO_0071300
Set type: biological process
Association: gene-biological process associations from curated gene annotations
Measurement: association by literature curation

Genes (42):
- ABL2 (ABL proto-oncogene 2, non-receptor tyrosine kinase)
- AQP1 (aquaporin 1 (Colton blood group))
- ATM (ATM serine/threonine kinase)
- BRINP3 (BMP/retinoic acid inducible neural specific 3)
- CREB1 (cAMP responsive element binding protein 1)
- EPHA3 (EPH receptor A3)
- FZD10 (frizzled class receptor 10)
- FZD4 (frizzled class receptor 4)
- FZD7 (frizzled class receptor 7)
- GSK3B (glycogen synthase kinase 3 beta)
- HTRA2 (HtrA serine peptidase 2)
- LTK (leukocyte receptor tyrosine kinase)
- LYN (LYN proto-oncogene, Src family tyrosine kinase)
- MEIOSIN (meiosis initiator)
- NDUFA13 (NADH:ubiquinone oxidoreductase subunit A13)
- PAX2 (paired box 2)
- PTK2B (protein tyrosine kinase 2 beta)
- PTK6 (protein tyrosine kinase 6)
- PTK7 (protein tyrosine kinase 7 (inactive))
- RARA (retinoic acid receptor alpha)
- RET (ret proto-oncogene)
- RORB (RAR related orphan receptor B)
- SETX (senataxin)
- SNW1 (SNW domain containing 1)
- SOX9 (SRY-box transcription factor 9)
- STRA8 (stimulated by retinoic acid 8)
- TBX1 (T-box transcription factor 1)
- TESC (tescalcin)
- TWF2 (twinfilin actin binding protein 2)
- WNT10B (Wnt family member 10B)
- WNT11 (Wnt family member 11)
- WNT2 (Wnt family member 2)
- WNT3 (Wnt family member 3)
- WNT3A (Wnt family member 3A)
- WNT5A (Wnt family member 5A)
- WNT5B (Wnt family member 5B)
- WNT6 (Wnt family member 6)
- WNT7B (Wnt family member 7B)
- WNT8B (Wnt family member 8B)
- WNT9A (Wnt family member 9A)
- WNT9B (Wnt family member 9B)
- ZNF35 (zinc finger protein 35)
